Gene list: nucleoplasm part (GO:0044451)
Species: Caenorhabditis elegans
Database: WormEnrichr library Coexpression Predicted GO Cellular Component 2018
Set type: genes predicted for the term from their co-expression with genes already linked to it

Genes (15):
bub-3, cyb-1, dnj-23, dscc-1, efl-1, hel-1, lin-53, lin-54, mis-12, mrg-1, pcn-1, ran-1, rfc-3, sut-6, zen-4
